Organism: Homo sapiens
Source: ChEA3 tissue library, all tissues
Content: genes co-expressed with the factor in samples of this tissue

Co-expressed genes (300):
GCG, SCG5, TTR, CHGB, TM4SF4, CPE, PCSK2, CYSTM1, SLC30A8, NAA20, GPX3, SSR4, QPCT, PEMT, FAP, ARFGEF3, SCGN, SYNGR4, GPR119, TMED4, ELL2, PTPRN, ERLN, MOB1B, GLS,
CFC1, TMEM176B, RIN2, SCGB2A1, RP11-385J1.3, GC, SCG3, RAB3B, SEC22B, NEUROD1, ENPP2, SAR1B, CD99, CRYBA2, SLC38A4, DNAJC12, ELAPOR1, GCH1, MBOAT4, CFC1B, TMEM61, TMEM59, LOXL4, RGS4, RNASEK,
ERO1B, CNTN4, SCG2, PAPSS2, UCN3, TSPYL1, SLC7A8, PRXL2C, PHKG1, DYNLT3, CPNE8, OCLN, ARHGAP1, PARM1, KCNK16, TMEM236, ABCC8, PAM, ANXA7, SMIM22, SLC16A12, FXYD6-FXYD2, LCLAT1, KCNMB2, CACNB2,
ISL1, REEP3, ALDH1A1, TTC8, PDK4, SLC7A2, NKX2-2, BEX1, ZDHHC2, RAB33B, MAN1A1, CHST9, TENT5A, RP11-5A11.1, MTMR7, NDUFS5P1, PLCXD3, AKAIN1, GIPR, RP11-460G11.2, CYP4V2, C2CD4B, TPD52, LIN7C, SSR1,
GAD2, HSD17B14, MIA2, G6PC2, GCNT4, ATP6AP2, DNAJC3, PRELID3B, PNPO, WNT4, F10, C2CD4A, SPCS1, FNIP1, PTEN, DEPP1, MPC2, HEPACAM2, CPEB4, SLC29A4, MAP3K15, CBX6, DNAJC16, CADPS, MARVELD2,
SLC39A9, CEP126, EEF1AKMT3, ENPP5, TMEM208, PDE3B, MRAP2, FXYD2, ATP6V1G1, GPR142, AMER3, A1CF, RNASEK-C17orf49, RIMBP2, PER2, EDN3, KCNA5, INO80D, SERTM1, PDZK1, SHISAL2B, SLC25A34, MRLN, ZNF252P, PAK3,
CHP1, RIPPLY2, CD63, SSX2IP, CSNK1A1, ETFDH, SEC31A, SLC36A4, SSTR3, CNNM1, RP11-407N17.3, ICA1, TMEM33, TTC39A, NPC1L1, ABCA5, SYT14, ACVR1C, FNDC3A, EGR4, TSPAN2, TOM1L1, ASXL3, CSGALNACT1, SLC7A14,
SLC35F4, FAM3B, PALS2, VPS37A, TUSC3, PTGR2, SLC35F3, PPP1R36, USH1C, LIMCH1, ACAA2, ERICH5, RRAGD, GDA, NAT16, FEV, MYO3A, HMGCS2, PIGP, COA3, TK2, TMEM60, EPHX2, PCDH17, TMEM263,
PTPRN2, ADGRG2, TOR1AIP2, CNTN1, CBR4, PAPPA2, KCNJ11, GCNT1, SLC41A2, TMEM176A, TMEM14A, SCN7A, UNGP3, SEC11C, PRDX3, ATP6V1D, AHI1, R3HDM2, LRP11, KBTBD3, ARX, VWA5B2, HMGCLL1, DPM3, MCOLN3,
SYCE3, STRN3, PPP1CB, CD46, SYNE4, RBBP5, MAFA, KCNJ6, RP11-49K24.6, NR0B1, ORMDL2, PPM1H, RGL3, RIIAD1, PLCE1, SMIM24, PATJ, FAM76A, KCNK3, SLC35G2, RAB3D, RGS9, FAM47E-STBD1, LYRM7, CDC42BPA,
FAR2P2, LSM12, KIAA0319, GNAI1, ATRAID, DDX25, TMED6, SYNJ2BP, CARMIL1, COX14, EGR1, NUPR2, HSD17B12, C5orf15, GRB14, KCNH6, GAS2, CYP4F24P, RP11-33B1.1, PCMTD1, THAP5, INS, HOOK1, DNAJC24, RP11-16E23.4,
CALCOCO2, CPNE3, IER3IP1, EXPH5, LMBRD1, DHDDS, HIGD1A, SUSD4, NEURL1, SRPRB, RNASE4, PTPN20, TMOD1, DENND2C, PDXDC2P, TVP23B, PFKFB2, CEP15, C1GALT1C1, TRIQK, SMPDL3A, MAFB, ZNF483, PDCD4, FAM47E

Transcription factor: RFX6 (regulatory factor X6)
